Lethality During Fetal Growth Through Weaning, Incomplete Penetrance MP:0011112
Mus musculus, Enrichr library MGI Mammalian Phenotype Level 4 2024

Set type: genes associated with a phenotype
Resource: http://www.informatics.jax.org/

Genes (21):
Arhgap31, Camsap1, Chmp1a, Cpeb4, Cul4b, Dazap1, Epcam, Ercc6l, Kmt2b, Kmt2e, Loxl2, Mad2l2, Mir1a-1, Mir1a-2, Myo10, Nubp2, Rit1, Sox7, Thbd, Wnt4, Zcchc8
